# BIOCARTA_PITX2_PATHWAY

Organism: Mus musculus
Source: MSigDB 2026.2.Mm, BioCarta pathways

Multi-step Regulation of Transcription by Pitx2. Many transcription factors play essential roles in normal development by determining the proliferation and differentiation of cells. The coordinated transcriptional control of proliferation in specific developmental cell types is crucial in multiple developmental settings. One of a family of three bicoid-related transcription factors, Pitx2 acts downstream of the extracellular signaling protein Wnt to drive proliferation of cells with specific developmental fates, including cells in the pituitary, cardiac outflow region, and muscle. Wnt binds to Frizzled, a G-protein coupled receptor, activating homologs of the Drosophila Disheveled protein. Activation of Frizzled and Disheveled inhibits the kinase GSK-3 beta, part of a protein complex in the absence of Wnt signaling, causing beta-catenin protein to accumulate in the cytoplasm. Beta-catenin is known to alter the function of transcription factors like TCF/Lef. One result of Wnt signaling is activation of the transcription factor Lef by beta-catenin, inducing Pitx2 expression. Wnt activation also changes Pitx2 from a repressor to an activator by causing transcriptional corepressors like histone deacetylase 1 (HDAC1) bound to Pitx2 to be exchanged for coactivators. With coactivators bound, Pitx2 activates transcription of genes that regulate the cell cycle like Cyclin D2. Different coactivators are recruited by Pitx2 and other transcription factors like Myc to the Cyclin D2 promoter, with CBP/p300 recruited first, followed by NLI/Ldb/CLIM, Tip60/TRRAP, and PBP coactivators. Many of these coactivators help to alter histone acetylation and chromatin structure as part of transcriptional activation. The activation of cell cycle genes by Pitx2 ultimately stimulates the proliferation of specific cell types with the confluence of tissue-specific gene expression, growth factor signaling and coactivator recruitment.

Members (15):
Apc, Ldb1, Pitx2, Trrap, Kat5, Gsk3b, Crebbp, Axin1, Fzd1, Ep300, Ctnnb1, Med1, Dvl1, Wnt1, Lef1
